Organism: Macaca mulatta
Source: Gene Ontology annotations
Aspect: biological process
Evidence codes: IBA biological aspect of ancestor; IEA electronic annotation

Genes annotated directly (2):
- SCN10A (sodium voltage-gated channel alpha subunit 10): involved in, IBA; IEA
- SCN5A (sodium voltage-gated channel alpha subunit 5): involved in, IBA; IEA

Genes annotated directly: involved in, IEA (20):
A0A5F8APL3 ANK2 CALM1 CALM2 CALM3 CASQ2 CAV3 DMD EDNRA EDNRB FPGT GPD1L HCN4 KCNQ1 MYH6 RYR2 SCN8A SCN9A SLC1A1 TNNI3K

Further genes annotated to more specific terms (41):
- TRPM4 (transient receptor potential cation channel subfamily M member 4)
- JUP (junction plakoglobin)
- ADM5 (adrenomedullin 5 (putative))
- DSG2 (desmoglein 2)
- SCN3B (sodium voltage-gated channel beta subunit 3)
- KCNA5 (potassium voltage-gated channel subfamily A member 5)
- KCNJ2 (potassium inwardly rectifying channel subfamily J member 2)
- MRPS6 (mitochondrial ribosomal protein S6)
- KCNH6 (potassium voltage-gated channel subfamily H member 6)
- EDN2 (endothelin 2)
- CACNA1C (calcium voltage-gated channel subunit alpha1 C)
- FKBP1B (FKBP prolyl isomerase 1B)
- SCN1B (sodium voltage-gated channel beta subunit 1)
- KCND3 (potassium voltage-gated channel subfamily D member 3)
- SRC (SRC proto-oncogene, non-receptor tyrosine kinase)
- GJD3 (gap junction protein delta 3)
- CACNA1D (calcium voltage-gated channel subunit alpha1 D)
- SCN2B (sodium voltage-gated channel beta subunit 2)
- EDN1 (endothelin 1)
- DSP (desmoplakin)
- ADM2 (adrenomedullin 2)
- CACNA2D1 (calcium voltage-gated channel auxiliary subunit alpha2delta 1)
- KCNE3 (potassium voltage-gated channel subfamily E regulatory subunit 3)
- KCNJ5 (potassium inwardly rectifying channel subfamily J member 5)
- KCNE5 (potassium voltage-gated channel subfamily E regulatory subunit 5)
- PKP2 (plakophilin 2)
- EDN3 (endothelin 3)
- KCNE4 (potassium voltage-gated channel subfamily E regulatory subunit 4)
- CTNNA3 (catenin alpha 3)
- KCNH2 (potassium voltage-gated channel subfamily H member 2)
- GCH1 (GTP cyclohydrolase 1)
- ACE (angiotensin I converting enzyme)
- ADM (adrenomedullin)
- CACNB2 (calcium voltage-gated channel auxiliary subunit beta 2)
- RNLS (renalase, FAD dependent amine oxidase)
- NPPA (natriuretic peptide A)
- ADRB1 (adrenoceptor beta 1)
- SCN4B (sodium voltage-gated channel beta subunit 4)
- DSC2 (desmocollin 2)
- SRI (sorcin)
- AKAP9 (A-kinase anchoring protein 9)

GO term: regulation of heart rate
Any process that modulates the frequency or rate of heart contraction.
Identifier: GO:0002027
Synonyms: cardiac chronotropy; regulation of heart contraction rate; regulation of rate of heart contraction
Parent terms: is a regulation of heart contraction; is a regulation of biological quality
Child terms with annotated genes: negative regulation of heart rate (4); positive regulation of heart rate (13); regulation of heart rate by cardiac conduction (32)
